Organism: Homo sapiens
Source: miEAA, NPInter mature

microRNAs (1):
hsa-miR-106a-3p

microRNA set: RP11-102M11.2
